# (-)-CATECHIN

Organism: Homo sapiens
Source: Probes & Drugs

Targets (6):
- PTGS1 (prostaglandin-endoperoxide synthase 1): biochemical pActivity 4.51
- MGAM2 (maltase-glucoamylase 2 (putative)): biochemical pActivity 4.27
- SI (sucrase-isomaltase): biochemical pActivity 4.27
- BACE1 (beta-secretase 1): biochemical pActivity 4.52
- GAA (alpha glucosidase): biochemical pActivity 4.27
- MGAM (maltase-glucoamylase): biochemical pActivity 4.27
